Transcription factor: THAP5 (THAP domain containing 5)
Species: Homo sapiens
Database: DoRothEA, low-confidence levels D and E
Confidence scale: A (highest, curated) to E (lowest, predicted from motifs or co-expression)

Confidence E, positive mode of regulation (335):
AASDHPPT, ABHD10, ABHD13, ACP1, ACTR6, AFTPH, AIMP1, AK3, ALG2, AMN1, AMZ2, ANAPC10, ANAPC16, ANKRD46, ANP32E, API5, APPBP2, ARID4B, ARL14EP, ARMC1, ARMC10, ASF1A, ASNSD1, ATF2, BACH1,
BBIP1, BBS10, BCLAF1, BET1, BIRC2, BLOC1S6, C11orf58, C1D, C21orf91, C2orf76, C3orf38, C5orf24, CAAP1, CAMLG, CBLL1, CCDC121, CCDC126, CCDC82, CCSER2, CDC40, CDKN1B, CDKN2AIP, CEBPZOS, CEP120, CEP20,
CFAP36, CGGBP1, CGRRF1, CIBAR1, CISD2, CMPK1, CNOT7, COMMD2, COMMD8, COPS2, COPS5, CRBN, CUL5, CWC22, CWF19L2, DCUN1D1, DDX18, DDX50, DNAJB14, DNAJB9, DNAJC19, DNAL1, DPY19L4, EBAG9, EEF1AKMT2,
EFCAB7, EIF1AX, EMC2, ERCC4, ERGIC2, ERO1B, ESCO1, ETFRF1, EXOC5, EXOC8, FAM114A2, FAM133B, FAM204A, FAM8A1, FBXL3, FBXO28, FGFR1OP2, FHIP2A, FNDC3A, G2E3, GABPA, GCFC2, GGPS1, GNPDA2, GOLM2,
GOPC, GPALPP1, GPATCH11, GPR180, GTF2A1, GTPBP10, H2AZ2, HELQ, HSPA13, IBTK, ICE2, IFT74, IKZF5, ISCA1, KBTBD6, KHDRBS1, KIAA1586, KIF3A, KLHL28, KLHL9, KRCC1, KRR1, LAMTOR3, LARP1B, LIPT1,
LMAN1, LMBRD1, LRIF1, LRRC49, LTN1, LYRM7, LYSMD3, LZTFL1, MAN1A2, MAT2B, MBLAC2, MBNL2, MED30, MED7, METTL14, MFF, MIER1, MIGA1, MINDY3, MIS12, MRS2, MSANTD4, MTFR1, MTMR6, MTRR,
MYNN, MZT1, NAA30, NADK2, NAE1, NDUFA5, NEDD1, NKAP, NUDT21, NUP54, OBI1, OCIAD1, ORC3, OSBPL8, OTUD6B, PABIR1, PAFAH1B2, PAIP1, PAPOLG, PCGF5, PCM1, PCMTD1, PCNP, PDIK1L, PEX2,
PFDN4, PIGK, PJA2, PLEKHA3, POLR2M, POT1, PPIL4, PPP2R3C, PPP3CB, PPP4R2, PPP4R3B, PRKRA, PSIP1, PSMC6, PUM2, RAB14, RAB21, RAB33B, RABEP1, RAD1, RANBP2, RANBP6, RBM18, RBM27, REEP5,
RFXAP, RLIG1, RNF138, RO60, RPP30, RPS6KB1, RSBN1, RSBN1L, RXYLT1, SCFD1, SCOC, SEC22B, SEC23IP, SEC62, SENP6, SENP7, SERINC1, SGPP1, SLAIN2, SLC25A46, SLC30A5, SLC30A6, SLC30A9, SLC33A1, SMAD4,
SMARCE1, SMIM19, SNRNP27, SP3, SP4, SPAST, SPOP, SREK1IP1, STAG2, STXBP3, STYX, SUCO, SVIP, SYF2, TADA1, TAF7, TBC1D15, TBC1D23, TBCE, TCEA1, TERF1, TERF2IP, TGDS, THAP6, THUMPD3,
TIPRL, TLK2, TM2D3, TMA16, TMBIM4, TMED7, TMEM106B, TMEM126B, TMEM128, TMEM267, TMEM50B, TMF1, TMX4, TNKS, TOPORS, TPD52, TRIM13, TRIM23, TRIP11, TRMT1L, TRNT1, TSNAX, TTC33, TVP23B, TYW3,
U2SURP, UBE2V2, UBXN4, UCHL5, UFL1, UFM1, UMAD1, UNC50, UPF2, URI1, USP1, USP16, USP38, UTP14C, UTP23, VMA21, VPS37A, VPS54, WDR5B, WDR89, XIAP, YIPF4, YIPF6, YTHDF3, ZBED8L,
ZBTB41, ZBTB44, ZBTB6, ZC3H7A, ZCCHC9, ZCRB1, ZDHHC17, ZFP37, ZNF136, ZNF14, ZNF146, ZNF148, ZNF181, ZNF184, ZNF197, ZNF22, ZNF227, ZNF24, ZNF25, ZNF260, ZNF280D, ZNF322, ZNF420, ZNF507, ZNF510,
ZNF568, ZNF569, ZNF570, ZNF614, ZNF615, ZNF626, ZNF627, ZNF639, ZNF644, ZZZ3
